# NAD+ synthase (glutamine-hydrolyzing) activity

Organism: Mus musculus
Source: Gene Ontology annotations
Aspect: molecular function
Evidence codes: IBA biological aspect of ancestor; IDA direct assay; IEA electronic annotation; IMP mutant phenotype; ISO sequence orthology; ISS sequence or structural similarity

Catalysis of the reaction: deamido-NAD+ + L-glutamine + ATP + H2O = L-glutamate + AMP + diphosphate + NAD+ + H+.

Genes annotated directly (1):
- Nadsyn1 (NAD synthetase 1): enables, IDA (occurs in cytosol) PMID:25423279; IDA (part of 'de novo' NAD+ biosynthetic process from L-tryptophan; occurs in cytosol) PMID:25423279; IMP (occurs in cytosol) PMID:38357931; IMP (part of NAD+ biosynthetic process via the salvage pathway) PMID:38357931; 5 more

Identifier: GO:0003952
Synonyms: NAD synthase (glutamine-hydrolyzing) activity
Parent terms: is a carbon-nitrogen ligase activity, with glutamine as amido-N-donor
